# oxamate carbamoyltransferase activity

Organism: Escherichia coli K-12
Source: Gene Ontology annotations
Aspect: molecular function
Evidence codes: IDA direct assay; IEA electronic annotation

Catalysis of the reaction: carbamoyl phosphate + oxamate = oxalurate + phosphate.

Genes annotated directly (3):
- AllF: contributes to, IDA PMID:38888336 | enables, IEA
- AllG: contributes to, IDA PMID:38888336 | enables, IEA
- AllH: contributes to, IDA PMID:38888336 | enables, IEA

Identifier: GO:0050205
Parent terms: is a carboxyl- or carbamoyltransferase activity
